# Ligase

Organism: Homo sapiens
Source: Human Protein Atlas

Genes (133):
CTPS2 GCLC MTHFD1L ACSL4 PCCA MCCC1 GART NARS1 SAE1 TTLL3 RTCA SLC27A6 DARS1 LIG4 TTLL4 AARS1 SUCLA2 IARS1 SARS1 PC YARS2 GARS1 QRSL1 ACSM6 TTLL13
DIP2A IARS2 KARS1 PPCS ACSS2 SARS2 CARS1 NADSYN1 PFAS HARS1 ACSBG2 ACSM2A HLCS TTLL5 TTLL11 ACSS3 NARS2 ACSF2 LIG3 ACSM3 MARS1 GLUL SUCLG1 MTHFD1 SLC27A1
UBA3 TARS3 DARS2 LARS1 AACS UBE2L5 GMPS ACSF3 PCCB BTRC GATB AK3 WARS1 MTHFS RARS1 SLC27A4 VARS1 FARS2 ADSS1 ACSM4 ADSS2 TRIM25 EARS2 YARS1 SLC27A3
FPGS RARS2 TARS1 ASNS UBA1 TTLL6 TTLL1 GSS TTL RTCB UBA6 PAICS ACSBG1 PARS2 AASDH HARS2 AARS2 GATC ACSS1 UBA7 CTPS1 SLC27A2 SUCLG2 ACSM1 ASS1
RLIG1 RIMKLB ACACB FARSB VARS2 MARS2 SLC27A5 LIPT2 TTLL2 ACACA DPH6 WARS2 ACSL1 EPRS1 CAD RIMKLA CARS2 TTLL9 ACSL3 NAPRT LARS2 CPS1 FARSA ACSM2B TARS2
ACSL6 ACSL5 ACSM5 LIG1 QARS1 TTLL7 CARNS1 MCCC2
